Organism: Drosophila melanogaster
Source: Alliance of Genome Resources disease annotations
Evidence codes: IEA electronic annotation

Associated genes (1):
- row (relative of woc): implicated via orthology, IEA based on POGZ (Hsa)

Disease: White-Sutton syndrome
An autosomal dominant intellectual developmental disorder that has material basis in an autosomal dominant mutation of the POGZ gene on chromosome 1q21.3.
Identifier: DOID:0070067
Synonyms: autosomal dominant mental retardation 37; intellectual disability-microcephaly-strabismus-behavioral abnormalities syndrome; MRD37; POGZ-RELATED CONDITION; POGZ-related disorders; WHSUS
Parent terms: is a autosomal dominant intellectual developmental disorder; is a syndrome; is a Craniofacial Abnormalities
